Organism: Xenopus tropicalis
Source: Alliance of Genome Resources disease annotations
Evidence codes: IEA electronic annotation

Associated genes (1):
- sco1 (synthesis of cytochrome C oxidase 1): implicated via orthology, IEA based on SCO1 (Hsa), Scox (Dme)

Disease: mitochondrial complex IV deficiency nuclear type 4
A COX deficiency, benign infantile mitochondrial myopathy that has material basis in homozygous or compound heterozygous mutation in the SCO1 gene on chromosome 17p13.1.
Identifier: DOID:0070493
Synonyms: MC4DN4; SCO1-RELATED CONDITION
Parent terms: is a autosomal recessive disease; is a COX deficiency, benign infantile mitochondrial myopathy
